# nonphotosensitive trichothiodystrophy 8

Organism: Rattus norvegicus
Source: Rat Genome Database disease ontology annotations
Evidence codes: ISO sequence orthology

A nonphotosensitive trichothiodystrophy that is characterized by brittle hair and nails and scaly skin, accompanied by failure to thrive, microcephaly, and neuromotor developmental delay that has material basis in compound heterozygous mutation in the AARS1 gene on chromosome 16q22.

Genes annotated directly (1):
- Aars1 (alanyl-tRNA synthetase 1): ISO from OMIM; ISO from ClinVar PMID:25741868

Identifier: DOID:0061023
Synonyms: TTD8
Parent terms: is a autosomal recessive disease; is a nonphotosensitive trichothiodystrophy
